# Muscular Dystrophy, Animal

Organism: Rattus norvegicus
Source: Rat Genome Database disease ontology annotations
Evidence codes: ISO sequence orthology

MUSCULAR DYSTROPHY that occurs in VERTEBRATE animals.

Genes annotated directly (4):
- Dmd (dystrophin): ISO from CTD PMID:22795790
- Fkrp (fukutin related protein): ISO PMID:20675713; ISO PMID:21224063
- Mtor (mechanistic target of rapamycin kinase): ISO PMID:20008564
- Ppargc1a (PPARG coactivator 1 alpha): ISO from CTD PMID:22795790

Identifier: DOID:9000887
Synonyms: Animal Muscular Dystrophies
Parent terms: is a Animal Diseases; is a muscular dystrophy
